Gene list: BIOCARTA_TERT_PATHWAY
Species: Homo sapiens
Database: MSigDB 2026.2.Hs, BioCarta pathways
Description: Overview of telomerase protein component gene hTert Transcriptional Regulation

Members (8):
- HDAC1 (histone deacetylase 1)
- MAX (MYC associated transcriptional regulator X)
- MYC (MYC proto-oncogene, bHLH transcription factor)
- MZF1 (myeloid zinc finger 1)
- SP1 (Sp1 transcription factor)
- SP3 (Sp3 transcription factor)
- TP53 (tumor protein p53)
- WT1 (WT1 transcription factor)
